Organism: Homo sapiens
Source: ChEA3 tissue library, muscle
Content: genes co-expressed with the factor in samples of this tissue

Co-expressed genes (300):
SPATA2L, MTCH1, RBM15B, CCDC102A, HMG20B, CPLANE2, NRSN2, RUSF1, SYDE1, COPE, RAB34, TRIP6, TSEN34, B3GALT6, CORO1B, PGAP6, NSMF, GPSM1, TMEM198, SLC25A1, FBXW9, PIGQ, BLOC1S4, PIERCE1, SLC75A1,
TPGS1, C1orf159, SDF4, DNAL4, SHKBP1, MARVELD1, FKBP8, KIF7, RHBDD2, ABHD12, PRXL2B, LRRC41, IP6K1, SCARF2, GNAI2, NAT14, SLC52A2, PGLS, SLC35B2, DDOST, DVL2, MGAT4B, TMEM115, TRAF7, GIPC1,
LEMD2, AP2M1, ZBTB22, CFL1, RPUSD1, PCNX3, TRIM27, SLC38A10, CANT1, FAAP100, BAX, RHBDL1, NCDN, SH3GL1, DGKQ, SRC, ZNF580, SLC39A7, AKT1, RIC8A, EFEMP2, CDIPT, GUK1, PIK3R2, APC2,
SND1, NELFE, SPATC1L, PLXNB2, FBXL19, MFSD12, KLHL17, TSPAN4, FUOM, NME4, TAX1BP3, B3GAT3, SNX17, GNB2, NDOR1, PPP4C, CTDP1, CHPF2, CNN2, CHPF, RGS19, EHMT2, SLC25A6, NMRAL1, RETREG2,
RHOC, ARHGDIA, UNC119, RAVER1, LMF2, KLF16, SH3BP4, PHF23, GALK1, NADK, GPR108, CBX4, CLTA, KCTD17, BBLN, SIX5, LMAN2, TM9SF1, TMEM98, B3GNT9, CLPTM1L, PFKL, SHISA5, TRIM11, EGLN2,
DGCR2, SLC25A39, GRN, SNAPC2, CERS2, STRN4, FZD2, DOLK, PTPN9, RAB35, IFT140, GNA12, SMPD2, LRFN4, LZTS2, PGAM1, APMAP, CBX8, C17orf100, PLD3, SURF4, NECTIN2, EVA1B, DPM2, EXOSC4,
FGD1, LMF1, ARF3, SLC39A1, GAS2L1, LDOC1, STX5, PRR7, KDELR1, CNPY3, GJD3, TLCD1, CYBA, MEN1, CSK, SLC35H1, UBE2I, CHST14, TM6SF2, ATXN7L3, MEIS3P1, ARHGAP1, WIZ, C9orf50, LLGL1,
SOX12, TMED9, LRRC8A, TPD52L2, NAB2, MCRIP1, ARPC4, PTMS, LRRC45, ERF, YIPF2, MEIS3, SLC10A3, FAM174C, TRADD, NACC1, MAPK7, CHID1, TSSK6, YKT6, LOXL1, SIGMAR1, TGFB1I1, UBE2Z, TOR4A,
TBX2, MYDGF, MROH6, SLC25A22, PUSL1, TMEM259, AMPD2, DBN1, AP2A1, PEF1, TEKTIP1, TMEM121, ALG1, FNDC4, SCAMP4, MEX3D, ATP13A1, ZDHHC12, PRKCSH, MAN1B1, VAT1, RNF26, VPS26B, CDR2L, DAP,
ZBTB9, NT5C3B, OSBPL5, TMEM127, REEP4, ZNF513, ARSA, PI4K2A, CHMP1A, TMEM240, RABAC1, HYAL2, TTYH3, ARHGEF18, SLC1A5, PFN1, SLC66A1, CCDC137, MANBAL, TRIR, AP3D1, IMPDH1, YWHAQ, CLSTN1, PRMT6,
HPS1, FDXR, SLC39A13, CCDC78, GRINA, TTLL12, VKORC1, DPP7, ADCK5, INTS5, ARFIP2, PTDSS2, TP53I13, MED22, SHB, SSBP4, OPRL1, PNMA6A, EXOC7, OXLD1, SSH3, CYBC1, MVB12A, SEC61A1, PRELID1,
RPS6KA4, UNC45A, CAVIN3, YIPF3, TUBG2, EPS8L2, MGAT1, NAGLU, DNAJC5, CD99, AP2A2, CPSF1, CERK, TRIOBP, GBA1, SIRT6, SCAP, TSC22D4, NUDT18, ZYX, MLF2, PTK7, MOSPD3, SLC35A2, PGRMC1

Transcription factor: ZNF837 (zinc finger protein 837)
